Organism: Rattus norvegicus
Source: Rat Genome Database disease ontology annotations
Evidence codes: ISO sequence orthology

Genes annotated directly (8):
- Cdc42 (cell division cycle 42): ISO PMID:17971488
- Ddr2 (discoidin domain receptor tyrosine kinase 2): ameliorates, ISO PMID:24293323
- Egr1 (early growth response 1): ISO PMID:7585551
- Ercc6 (ERCC excision repair 6, chromatin remodeling factor): susceptibility, ISO PMID:11238917
- Nf1 (neurofibromin 1): ISO from CTD PMID:20601955
- Serpine1 (serpin family E member 1): severity, ISO PMID:11059781
- Tert (telomerase reverse transcriptase): treatment, ISO PMID:19903903
- Tnfrsf1a (TNF receptor superfamily member 1A): ISO PMID:10753499

Further genes annotated to more specific terms (8):
- Pik3ca (phosphatidylinositol-4,5-bisphosphate 3-kinase, catalytic subunit alpha)
- Kdr (kinase insert domain receptor)
- Col1a1 (collagen type I alpha 1 chain)
- Pdgfb (platelet derived growth factor subunit B)
- Vegfa (vascular endothelial growth factor A)
- Sufu (SUFU negative regulator of hedgehog signaling)
- Nras (NRAS proto-oncogene, GTPase)
- Mxi1 (MAX interactor 1, dimerization protein)

Disease: fibrosarcoma
A connective tissue cancer that has material basis in fibrous connective tissue and characterized by the presence of immature proliferating fibroblasts or undifferentiated anaplastic spindle cells in a storiform pattern.
Identifier: DOID:3355
Synonyms: fibrocytic tumor; fibrosarcoma of soft tissue; fibrosarcomas
Parent terms: is a sarcoma; is a connective tissue cancer; is a Fibrous Tissue Neoplasms
Child terms with annotated genes: dermatofibrosarcoma protuberans (2); neurofibrosarcoma (4); childhood fibrosarcoma (2)
